Transcription factor: BNC2 (basonuclin zinc finger protein 2)
Species: Homo sapiens
Database: ChEA3 tissue library, urinary
Content: genes co-expressed with the factor in samples of this tissue

Co-expressed genes (300):
ARHGAP10, FGGY, DPY19L1P2, METTL24, DMD, FCHO2, MYOCD, SORBS1, HIPK3, PGM5, FAM13B, TBCEL, SNX29P1, FAM114A2, RAB23, KLHDC1, ZNF208, ANKS1B, NFIB, PI16, ELF2, KCNN2, SOX5, ADGRB3, ZEB1,
SYNPO2, PHF21A, ZFPM2, TDRD3, ZNF236, RUNX1T1, SFMBT2, ADGRD1, CCDC91, ZCCHC7, CSNK1G3, HDAC4, CACNA1C, CPEB3, TPST1, NFIA, GLP2R, ZNF609, ARHGAP12, FBXW7, RIMS1, BBS9, TBX20, KRTAP4-16, CARF,
ACVR2A, CTD-2336O2.2, SVIL, SPATA6, EFCAB12, RP5-901A4.5, AKAP6, CREBRF, MYOM1, WDR7, ITPR1, PDLIM3, IRAG1, RIMBP3B, RYR2, NFIX, CCKAR, BTNL8, TNS1, MICU3, SPATA22, CCSER2, CCDC7, RUFY3, AKR1E2,
CCDC60, NXPE2P1, SH3D19, ZEB2, CTB-159G17.4, CHMP1B2P, STK39, EPHA3, ARHGAP26, GAS7, ESYT2, PTPN22, ST13P6, NRXN1, CHRM2, ATXN7L1, CTD-2547E10.3, HPS5, AC004076.9, MSRB3, SMOC2, EBF1, FAM185BP, MARCKSL1P2, UBFD1P1,
PPP1R12B, RP11-408E5.6, ASAH2B, SAMD3, OSBPL10, SMARCA2, POPDC2, KDM4C, CEP70, SGCA, RAB37, MAF, PRUNE2, YY1AP1, PDZRN3, ADCY9, TNXB, TARM1, PDZRN4, MBNL1, CCDC141, OR4K6P, NHSL2, TMCC1, CPED1,
ITGA7, H4C5, PRKAG3, H2BC4, NAV3, TNRC6C, ELMO1, CCDC9, ERC1, NBEA, DGKB, DGKG, SLAMF7, JPH2, ABCA8, ST6GALNAC5, TTBK2, P2RX1, TASP1, APBB2, TMOD2, ATXN1, AC005086.3, SLC6A20, KATNAL1,
DOCK2, MYLK, HAUS4P1, DNAI4, AL513412.1, CFD, OR4A15, AL591704.9, RELL1, UBXN7, PODN, SOX6, PHKB, RP11-144C15.1, TXLNB, MIA2, ASB2, SCMH1, INTS4P2, METTL25, TBC1D19, UIMC1, MUSK, MINDY3, NIBAN1,
ADAMTS6, SGCD, INMT, NFYAP1, GOLGA2P11, RBMS3, SLC28A2, QRICH1, OR4K4P, TRARG1, SWT1, CNTNAP5, CD40LG, CLASP1, BSNDP4, ADAM33, SRRM4, GLIS3, MAP2K5, ANKRD13C, ANKAR, SETBP1, PTPRD, RYR3, DNM1P47,
PURA, RALGAPA1, ZNF106, RHBDD1, NME7, RP11-452D2.2, LPAR1, ZSWIM1, TRPS1, RP11-647P12.2, SYT2, MAP1A, STRN3, CEP85L, H2AC6, PSD, LPAR3, LSM1P1, CPEB4, MROH4P, RGL1, LRCH1, RP11-64D22.1, ABI3BP, CCN5,
RP11-106D4.3, CADPS, CD6, LRRC74A, HS3ST2, CCDC126, GAS2, COL19A1, AL356053.1, SAPCD2P2, PLEKHM3, OR10G6, MTND6P10, HMGN1P34, PLA2G10, TTBK1, PRDM5, H4C3, DPYD, HPSE2, CSMD1, OR4X1, TUBB8, AHCYL2, CD180,
ANXA13, DYM, USP17L15, SPATA31E3P, TOMM20P2, GK2, SLC25A1P2, ASS1P5, RP11-467I20.4, GREM2, RORA, GRAMD1B, ABCD1P2, DOCK10, FCHSD2, APLF, AC087499.5, MFAP5, CILP, KRT17P2, SCARA5, SCLT1, NXPE1, ALDH7A1P3, AHCYP7,
RP11-680L20.1, ASS1P6, AK4P3, PHF7, KANK2, SYNE3, NPM1P37, PARD3B, SEPHS2P1, RP11-267D19.2, RP11-482L11.1, CHRNA2, DCAF8L2, CYCSP48, DNAJC19P9, SLMAP, CH17-232I21.1, LSAMP, LST1, RP11-21I4.2, SULT1D1P, RP11-359B20.1, LRP6, AFF2, CDYL
